GO term: BH domain binding
Species: Sus scrofa
Database: Gene Ontology annotations
Description: Binding to a Bcl-2 homology (BH) protein domain. Bcl-2-related proteins share homology in one to four conserved regions designated the Bcl-2 homology (BH) domains BH1, BH2, BH3 and BH4. These domains contribute at multiple levels to the function of these proteins in cell death and survival. Anti-apoptotic members of the Bcl-2 family have four BH domains (BH1-BH4). Pro-apoptotic members have fewer BH domains.
Identifier: GO:0051400
Synonyms: Bcl-2 homology domain binding
Parent terms: is a protein domain specific binding
Child terms with annotated genes: BH3 domain binding (3)
Aspect: molecular function
Evidence codes: IEA electronic annotation

Genes annotated directly (1):
- MCL1 (MCL1 apoptosis regulator, BCL2 family member): enables, IEA

Further genes annotated to more specific terms (3):
KDSR, BAX, RACK1
